# SHOX2 (SHOX homeobox 2)

Organism: Homo sapiens
Source: ChEA3 tissue library, upper GI
Content: genes co-expressed with the factor in samples of this tissue

Co-expressed genes (300):
LL0XNC01-116E7.5, RPL31P28, RPS3AP23, Z83313.1, AC011742.5, RPL17P3, RP11-45P15.2, USP9YP12, RPL30P3, SNRPD2P1, PPIAP13, RP11-466F5.9, RP11-508N12.3, CTC-209L16.1, RP11-290L7.3, USP9YP30, NT5C3AP1, C18orf63, AC005019.2, RPL14P3, RP11-468H14.1, ZNF469, RPSAP10, PCDHB15, EEF1B2P4,
RP11-1267H10.2, TMPRSS15, RP11-175P13.3, RP11-3K24.1, EEF1A1P17, RP11-6K23.1, RPL7AP33, B3GALNT1P1, AC005363.9, ACTR3BP2, RP11-476B13.2, COL9A1, ZNF229, RP11-330L19.2, RPL31P1, EEF1A1P8, GS1-184P14.2, RP13-585F24.1, XTBD1, CATSPER3, RPL21P136, CTAGE7P, DAOA, FAM218A, GNB3,
CCT4P2, RP11-122G18.7, MZB1, RGS20, AC006445.7, RPS26P54, ZNF787, ST13P20, RPL26P35, KAT8, RP11-313E4.1, LCMT1, GNA14, SLITRK3, RP11-301G23.1, RP11-407P2.1, RP11-705C15.2, RP11-597G23.1, RPSAP49, CTD-2290C23.2, RP11-5P22.1, RP3-334F4.2, CACNB1, CTD-2666L21.2, TSPYL4,
ART3, PDE1C, CCNB1IP1, KCNIP3, RP11-591L14.1, LRRC39, SPATA7, GLP2R, RP11-345J13.1, HYDIN2, LRCH1, SLC47A2, H2BC20P, NFIL3, WDR41, RP11-763B22.11, RPL17P1, HS1BP3, FUT2BP, RP11-550F7.1, DAGLB, POU6F2, AKR1B1, GPBP1, APBA2,
CDADC1, RPL21P18, RP11-631M6.2, RP11-22C11.1, CALN1, CTA-351J1.1, AC005307.3, NR0B2, ST13P10, ABHD8, PEDS1-UBE2V1, CTD-2265D6.2, RFXANK, RP11-1152B5.1, ZDHHC20P3, SKAP1, MZT2A, RP11-471J7.1, RPL17P2, NAP1L1P3, RP11-681H10.1, RP11-365D23.2, ST6GALNAC4P1, RP11-485M7.1, C10orf71,
FCRLA, RP4-669P10.19, VPS35P1, SCGB2B2, THAP12, PRDX3P2, ACBD4, ZNRF3, VN1R74P, RP11-355O1.7, NUFIP1P1, CYBC1, SOCS5, IRF2, ZNF34, PMM1, NFYAP1, PLCD4, RP11-480N24.4, SMS, HOXA7, CDPF1, MKNK1, ABCF2, RP11-959F10.5,
RP11-383F6.1, RAC1P5, ZNF317, DLEU1, RP11-330L19.1, SERBP1P3, RP11-267J23.1, RPL21P134, MED12, SNAI1, PKD2L2, CTD-2339M3.1, ANKRD20A4P, IGF1, DCUN1D4, CTD-3193K9.1, AC105052.1, MCHR2, RP11-452K12.6, RP11-84O12.2, ITIH4, RPS26P4, GPR18, POC1B-GALNT4, ELP4,
RP11-452N17.1, CEBPB, AP000866.1, POU5F1B, RP11-697H10.1, RP11-256G5.1, SYNPO, TRPM3, GARIN2, PDGFD, TEX11, LOXL2, MOSPD1, GABRB3, TMEM248, NOL11, PURG, C11orf96, AC079807.1, SPACA7, INTS5, ZNF668, RP11-144L1.8, PWP2, TMEM267,
AC009091.1, SMO, IGF2BP3, RPL5P25, SLC39A3, INTS6, RBM4B, RP11-275I14.2, CREB5, RP11-39C10.1, RPL7AP4, RP11-7D5.2, MAGEF1, SUFU, RPL12P12, CFHR3, ACBD6, RP1-228H13.2, ZNF566, TBC1D19, GPR153, IMPACT, ZNF391, GOLGA6L22, RPL31P61,
STX4, TNFSF13, ARSK, C1orf198, PRR27, TPT1P5, PRKAA2, AC083899.1, ALKBH2, USP30, LRFN5, CH17-64J14.4, ODR4, P4HA3, DNAJC25-GNG10, SLC22A17, LDHAP4, LRRC55, METTL2B, CTSLP2, AKAP8, CCDC62, POGLUT3, MPIG6B, TPM4P1,
UTP23, CFHR1, AC016691.2, RTL8C, RANBP3, BTBD3, SH2D1B, SPAG4, RP11-10D7.5, CTD-2542C24.2, RPL21P110, ZNF99, ATG4C, RP11-380G5.3, ZNF593, CDH11, STX8, TUBGCP3, EEF1B2P3, RP4-675G8.3, TUT4, RCBTB1, RP11-203F10.6, AUTS2, RP11-697N18.1,
NDUFB5, SOSTDC1, TRIL, NKAIN2, RPL21P111, AC092610.12, ZNF860, PPFIA2, FCF1P2, NRN1, RTF1, RP11-406H23.5, YTHDC2, CACNG8, EVA1B, SMARCAD1, NLK, RP5-1052I5.2, RP11-92K2.2, LHFPL2, RP1-278E11.3, FMO4, POLD2, ISLR, TAMALIN
